Curated Gene Ontology annotations of one organism
Evidence codes: EXP inferred from experiment; ISS sequence or structural similarity

cytoplasm (cellular component, GO:0005737)
- HOG1 (Mitogen-activated protein kinase HOG1): located in, ISS

extracellular region (cellular component, GO:0005576)
- SCRE2 (Secreted cysteine-rich effector 2): located in, EXP PMID:31105658

host cell (cellular component, GO:0043657)
- SCRE2: located in, EXP PMID:31105658

host cell periplasmic space (cellular component, GO:0044229)
- SCRE2: located in, EXP PMID:31105658

nucleus (cellular component, GO:0005634)
- HOG1: located in, ISS

protein serine kinase activity (molecular function, GO:0106310)
- HOG1: enables, ISS

Organism: Ustilaginoidea virens
